Gene list: regulation of intracellular pH (GO:0051453)
Species: Caenorhabditis elegans
Database: WormEnrichr library GO Biological Process AutoRIF Predicted zscore
Set type: genes predicted for the term from their co-expression with genes already linked to it

Genes (200):
F26F12.3, dpy-21, fmil-1, scd-1, epc-1, apa-2, cbp-1, unc-41, bug-1, F10E7.9, fkh-7, dct-1, zag-1, sea-2, Y64G10A.7, zfh-2, lin-14, cfi-1, gei-4, grk-1, magu-2, rbf-1, Y43F8C.3, dgk-3, unc-103,
ZK287.1, ptp-1, sax-3, nhr-46, jnk-1, sup-37, set-16, che-3, C52B9.8, baz-2, sor-1, egl-27, pha-4, jac-1, jph-1, syd-2, gbb-1, ptp-3, ogt-1, rig-1, F54C8.6, acy-1, K10C3.4, nca-2, zoo-1,
plc-1, C29H12.6, unc-7, K09F5.6, dpy-27, let-526, F33G12.6, hda-4, ncam-1, hlh-30, alg-1, attf-4, unc-79, Y73F8A.5, gpb-1, pkn-1, lit-1, dep-1, chd-7, nrx-1, puf-9, madd-2, lrch-1, unc-70, Y39G10AR.11,
pitp-1, miz-1, pde-3, rpm-1, dsh-1, kpc-1, egl-2, dpy-22, sdn-1, ten-1, nhl-3, rgs-6, nhr-4, daf-3, twk-2, olrn-1, F57A8.1, toe-4, mig-10, frm-7, unc-53, wdfy-3, sad-1, cls-3, unc-18,
cpna-5, atf-6, anoh-2, ebax-1, coh-1, cam-1, C34F6.9, ddr-2, egl-30, Y54G2A.26, arrd-4, ksr-1, ags-3, ceh-20, lin-17, unc-2, jmjd-3.1, set-19, tol-1, M03C11.1, F46H5.4, unc-84, daf-5, snx-27, unc-1,
F28E10.1, ncx-3, daf-1, nhr-1, epg-7, C17H11.6, rgs-1, frm-3, mig-38, K05F1.6, toca-1, unc-73, C35E7.4, slo-1, afd-1, dpy-23, din-1, Y71A12B.18, bet-2, unc-10, W03G11.4, hif-1, rga-6, zfp-1, syd-1,
nsy-1, pmk-2, jip-1, C16H3.3, bam-2, dip-2, cest-19, trk-1, M02E1.1, unc-80, hmr-1, mab-20, mfsd-6, dyn-1, ctbp-1, atg-2, magi-1, mapk-15, tpa-1, spc-1, dgk-1, Y97E10AR.1, inx-1, ldb-1, daf-19,
hpk-1, unc-44, nlr-1, dop-5, elks-1, aex-3, R04E5.8, che-12, sipa-1, lin-59, qui-1, unc-51, lin-66, alr-1, pqn-41, ckr-2, sma-9, C05E11.3, B0198.3, W06H8.6, myrf-2, unc-16, pac-1, F54E4.3, plx-2
